PMC5078968-13073 2016 364 MOESM1 ESM.docx-1-ALK ALK
Homo sapiens, Enrichr library Rummagene kinases

Study: PMC5078968
Set type: gene sets mined from supplementary tables of open-access papers
Resource: https://rummagene.com/

Genes (11):
- CDH1 (cadherin 1)
- EGFR (epidermal growth factor receptor)
- FGFR1 (fibroblast growth factor receptor 1)
- GNA11 (G protein subunit alpha 11)
- HRAS (HRas proto-oncogene, GTPase)
- KDR (kinase insert domain receptor)
- MLH1 (mutL homolog 1)
- NRAS (NRAS proto-oncogene, GTPase)
- PTPN11 (protein tyrosine phosphatase non-receptor type 11)
- SMARCB1 (SWI/SNF related BAF chromatin remodeling complex subunit B1)
- TP53 (tumor protein p53)
